# positive regulation of CD8-positive, alpha-beta T cell proliferation (GO:2000566)

Organism: Homo sapiens
Source: miEAA, GO Annotations indirect mature

microRNAs (61):
hsa-miR-1249-5p, hsa-miR-6864-3p, hsa-miR-8082, hsa-miR-4756-3p, hsa-miR-3672, hsa-miR-5582-5p, hsa-miR-6126, hsa-miR-3175, hsa-miR-4493, hsa-miR-6854-5p, hsa-miR-6825-5p, hsa-miR-509-3p, hsa-miR-4670-3p, hsa-miR-6879-3p, hsa-miR-3652, hsa-miR-139-3p, hsa-miR-339-5p, hsa-miR-3135b, hsa-miR-296-3p, hsa-miR-122-5p, hsa-miR-6785-5p, hsa-miR-500b-3p, hsa-miR-4524a-3p, hsa-miR-6133, hsa-miR-124-3p,
hsa-miR-92a-3p, hsa-miR-6129, hsa-miR-615-3p, hsa-miR-149-3p, hsa-miR-4534, hsa-miR-605-3p, hsa-miR-4510, hsa-miR-148b-3p, hsa-miR-624-3p, hsa-miR-181a-5p, hsa-miR-183-5p, hsa-miR-6127, hsa-miR-8060, hsa-miR-455-3p, hsa-miR-143-5p, hsa-miR-1-3p, hsa-miR-767-5p, hsa-miR-6857-5p, hsa-miR-6773-3p, hsa-miR-218-5p, hsa-miR-148a-3p, hsa-miR-3620-3p, hsa-miR-504-3p, hsa-miR-6810-5p, hsa-miR-9-5p,
hsa-miR-2110, hsa-miR-6883-5p, hsa-miR-152-3p, hsa-miR-6797-5p, hsa-miR-10b-5p, hsa-miR-4728-5p, hsa-miR-4430, hsa-miR-450a-2-3p, hsa-miR-10a-5p, hsa-miR-6130, hsa-miR-6770-5p
